gga-miR-12227-5p
Gallus gallus, miRDB v6.0

Method: targets predicted by MirTarget, scored from 50 to 100; a score above 80 is most likely real

Predicted targets, score 80 to 90 (14):
- ATP2A3 (ATPase sarcoplasmic/endoplasmic reticulum Ca2+ transporting 3)
- BICD2 (BICD cargo adaptor 2)
- BICDL1 (BICD family like cargo adaptor 1)
- BTBD19 (BTB domain containing 19)
- CAPN5 (calpain 5)
- CRNKL1 (crooked neck pre-mRNA splicing factor 1)
- ELFN2 (extracellular leucine rich repeat and fibronectin type III domain containing 2)
- EZR (ezrin)
- HNMT (histamine N-methyltransferase)
- IKZF3 (IKAROS family zinc finger 3)
- LRRTM1 (leucine rich repeat transmembrane neuronal 1)
- PPFIA4 (PTPRF interacting protein alpha 4)
- UBE2G1 (ubiquitin conjugating enzyme E2 G1)
- WRB (tryptophan rich basic protein)

Predicted targets, score 90 to 100 (3):
ACE, TNNI1, TPH1

Transcript models since retired from RefSeq, score 80 or more (11):
XM_015278961, XM_015286577, XM_015288333, XM_015288338, XM_015288343, XM_015291290, XM_015299500, XM_015299501, XM_015299502, XM_015299503, XM_015299505
